GO term: RNA polymerase II transcription regulator complex
Species: Saccharomyces cerevisiae S288C
Database: Gene Ontology annotations
Description: A transcription factor complex that acts at a regulatory region of a gene transcribed by RNA polymerase II.
Identifier: GO:0090575
Parent terms: is a transcription regulator complex; is a nuclear protein-containing complex
Child terms with annotated genes: transcription factor TFIIH core complex (7); transcription factor TFIID complex (17); transcription factor TFIIA complex (3); transcription factor TFIIE complex (2); transcription factor TFIIF complex (4); transcription factor TFIIH holo complex (11); CCAAT-binding factor complex (4); MBF transcription complex (7); SBF transcription complex (4); core mediator complex (21); transcription factor TFIIK complex (3); Pip2-Oaf1 complex (2)
Aspect: cellular component
Evidence codes: IBA biological aspect of ancestor; IC inferred by curator; IDA direct assay; IEA electronic annotation; IPI physical interaction; NAS non-traceable author statement

Genes annotated directly (10):
- ARG80 (Arg80p): part of, NAS PMID:10632874
- ARG81 (Arg81p): part of, NAS PMID:10632874
- ARG82 (inositol polyphosphate multikinase): part of, NAS PMID:10632874
- GCN4 (amino acid starvation-responsive transcription factor GCN4): part of, IC PMID:3678204
- INO2 (Ino2p): part of, IPI PMID:7862526; IDA PMID:8195172; IPI with INO4 PMID:8195172
- INO4 (Ino4p): part of, IPI PMID:7862526; IDA PMID:8195172; IPI with INO2 PMID:8195172
- MATALPHA1 (transcriptional co-activator mating type protein alpha): part of, IPI PMID:15118075
- MCM1 (transcription factor MCM1): part of, NAS PMID:10632874; IPI PMID:15118075
- SWI4 (SBF complex DNA-binding subunit SWI4): part of, IEA
- SWI6 (transcriptional regulator SWI6): part of, IEA

Genes annotated directly: part of, IBA (4):
- ARR1 (Arr1p)
- CAD1 (Cad1p)
- YAP1 (DNA-binding transcription factor YAP1)
- YAP3 (Yap3p)

Further genes annotated to more specific terms (66):
TOA2 GAL11 TAF3 SRB7 WHI5 NUT1 HAP4 ROX3 SAS5 SRB2 TAF7 TAF1 TFG2 HAP5 MBP1 MED7 TAF6 SSL1 OAF1 YAR1 TAF14 SRB4 SIN4 MED4 MED6
SSL2 TFB3 SRB5 TAF10 SPT15 SOH1 CCL1 MED11 TFB1 MED1 RGR1 MED8 TFB6 NRM1 TFA1 TAF12 TOA1 PIP2 TFB4 HAP2 TAF9 SRB6 TFB2 TAF11 CSE2
TAF8 STB1 TFG1 TAF2 HAP3 XBP1 PGD1 MED2 RAD3 TAF13 TFB5 TAF4 KIN28 TAF5 TFA2 NUT2
